microRNA set: mir-3960
Species: Homo sapiens
Database: miEAA, miRBase Family precursor

microRNAs (1):
hsa-mir-3960
